Organism: Xenopus laevis
Source: Alliance of Genome Resources disease annotations
Evidence codes: IEA electronic annotation

Associated genes (1):
- glb1.L (galactosidase beta 1 L homeolog): implicated via orthology, IEA based on GLB1 (Hsa)

Further genes annotated to more specific terms (1):
- galns.L (galactosamine (N-acetyl)-6-sulfatase L homeolog)

Disease: mucopolysaccharidosis IV
A mucopolysaccharidosis characterized by a deficiency of the lysosomal enzymes galactose 6-sulfate sulfatase (Type A) or beta-galactosidase (Type B) needed to break down the keratan sulfate sugar chain.
Identifier: DOID:12804
Synonyms: deficiency of chondroitinsulphatase; deficiency of N-acetylgalactosamine-6-sulphatase; eccentro osteochondrodysplasia; eccentroosteochondrodysplasia; Eccentroosteochondrodysplasias; eccentro-osteochondrodysplasias
Parent terms: is a mucopolysaccharidosis
Child terms with annotated genes: mucopolysaccharidosis IVA (1); mucopolysaccharidosis type IVB (1)
